brain-derived neurotrophic factor receptor activity
Danio rerio, Gene Ontology annotations

Combining with a brain-derived neurotrophic factor and transmitting the signal across the plasma membrane to initiate a change in cell activity.

Identifier: GO:0060175
Synonyms: BDNF-activated receptor activity; brain-derived neurotrophic factor-activated receptor activity
Parent terms: is a transmembrane receptor protein tyrosine kinase activity; is a neurotrophin receptor activity
Aspect: molecular function
Evidence codes: IBA biological aspect of ancestor

Genes annotated directly (1):
- ntrk2b (neurotrophic tyrosine kinase, receptor, type 2b): enables, IBA
